embryonic hemocyte differentiation (GO:0035163)
Drosophila melanogaster, FlyEnrichr library GO Biological Process GeneRIF

Set type: genes linked to the term through PubMed papers that mention both

Genes (11):
- edin (elevated during infection)
- heix (heixuedian)
- gcm (glial cells missing)
- srp (serpent)
- Pvr (PDGF- and VEGF-receptor related)
- htl (heartless)
- kn (knot)
- Zfrp8 (Zinc finger protein RP-8)
- Pvf3 (PDGF- and VEGF-related factor 3)
- Pvf2 (PDGF- and VEGF-related factor 2)
- lz (lozenge)
